Gene set: MP_STERNEBRA_FUSION
Species: Mus musculus
Database: MSigDB 2026.2.Mm, Mammalian Phenotype Ontology
Description: appearance of one or more sternebrae as a single structure
Exact source: MP:0010082

Members (19):
Adamts6, Arl6, Cacna1s, Ccp110, Col27a1, Derl2, Dll3, Dyrk2, Efnb1, Gli3, Hoxa4, Hoxa5, Kmt2a, Pax1, Rpl38, Sox11, Sulf1, Sulf2, Wbp11
